PMC6317994-NIHMS1512145-supplement-5.xlsx-Sheet1-Table S4 SNIP1 Up-Regulating Genes Identified By RNA-seq
Homo sapiens, Enrichr library Rummagene signatures

Study: PMC6317994
Set type: gene sets mined from supplementary tables of open-access papers
Resource: https://rummagene.com/

Labelled up (369):
ABCA5, ACBD6, ACTBL2, ACTN2, ADAMTSL4, ADPRS, AGAP2, AKAP7, AKR1A1, ALDH18A1, ALDOA, ANG, ANGEL1, ANKRD10, ANKRD16, AP3B2, ARIH1, ARV1, ATG4C, ATL3, ATXN2, BCAR3, BCL7C, BMS1, BORA,
BORCS5, BRIP1, C2CD4C, CACNA2D2, CACNG7, CACYBP, CAMSAP3, CASKIN2, CASZ1, CBX5, CCAR1, CCDC47, CCDC85B, CCDC86, CCNG2, CCSAP, CD180, CDC42BPA, CDC7, CDIP1, CDK18, CDK4, CELSR2, CENPT, CEP295,
CHAMP1, CHRNA5, CIB1, CISD1, CLN6, CLUH, CLYBL, CNIH3, CNN3, CNTFR, COA6, COL13A1, COMMD6, COQ8A, COX20, COX5A, CRACD, CREM, CRYAB, CX3CL1, DACH1, DBP, DDX11, DDX11L8, DDX12P,
DDX21, DDX28, DDX42, DDX50, DDX55, DDX59, DEGS1, DESI2, DGKE, DHX40, DIS3, DLGAP3, DNAH14, DRC8, DSTYK, DUS2, DYRK3, EEF2K, EFNA2, EFNB2, EIF2B3, EIF2D, EIF3A, ENAH, ERCC5,
FAM117A, FANCM, FBH1, FBXO28, FEM1B, FJX1, FKBP3, FKBP4, FLAD1, FLRT1, FOXO6, FRAT2, FUS, FXYD6, FXYD6P3, FZD4, GCN1, GDI2, GDPD1, GEMIN4, GFI1, GGACT, GLUL, GNG7, GPATCH4,
GPR180, GPX7, H1-0, H2AX, HACD3, HASPIN, HEATR1, HECTD1, HES7, HIRIP3, HMGB1, HMX2, HNRNPA1, HNRNPA1L2, HNRNPA1L3, HNRNPF, HNRNPU, HRCT1, HSPA1L, IFT38, IGF1R, IGFL2, IGFL3, IGFL4, INO80E,
INPP5J, INSM2, INTS14, IPMK, IPO13, IRF2BP2, ITFG2, ITGB1, ITGB4, IVNS1ABP, JKAMP, JMJD1C, JMJD4, KAT6B, KCTD12, KCTD5, KIF5A, KIF5B, KMT2A, KPNA2, KRT14, KRT6A, KRT6B, KRT6C, KRT75,
KRTCAP2, L3HYPDH, LAMP1, LBR, LDHA, LIN9, LMCD1, LRP6, LRRC41, MAGEE1, MAN2C1, MAP1A, MAP2K5, MAP3K12, MAP3K21, MAZ, METTL26, METTL2A, METTL2B, MPG, MRPL24, MRPL57, MRPS14, MRPS15, MRPS16,
MSI1, MTR, MYCBP2, MZT1, NACA, NAE1, NAP1L5, NGRN, NKD1, NOTCH2, NRN1, NUDT4, NUP98, NUTF2, PAGR1, PARG, PARP1, PCBP2, PCDHB5, PCDHGC3, PCED1B, PDCD4, PDZD8, PGAP2, PHLDA2,
PIBF1, PKM, PLCD1, PLK3, POGK, POLR3K, POU4F1, PPA1, PPCDC, PPDPF, PPFIA4, PPRC1, PPT1, PRDM10, PRDX3, PRR16, PTEN, PTP4A3, RAD51, RAMP2, RASSF2, RASSF9, RBBP6, RBM26, RCOR2,
RCOR3, REEP3, RGMA, RNF150, RNF187, RNPS1, RPL13, RPLP1, RPS24, RPS3, RPS6KB1, RPS8, RRAGC, RTN4R, RUFY2, SALL4, SAP18, SBK1, SEMA3F, SETD1A, SFT2D2, SGMS1, SHOC1, SIRT1, SKA3,
SLAIN1, SLC16A1, SLC1A3, SLC24A1, SLC6A16, SLC71A1, SLC7A5, SLC8A2, SLPI, SMARCD2, SMC3, SMIM12, SNRNP25, SNRPA1, SOCS3, SPHK1, SPRYD4, SRSF1, SSH1, ST3GAL3, SUPV3L1, SVIL, SYT7, TADA1, TAF5L,
TARBP1, TARBP2, TARS3, TASOR2, TBC1D4, TEK, TET1, TEX30, TFAP4, TIMM22, TIMM23, TIMM23B, TLCD2, TLE3, TLNRD1, TM2D3, TMEM222, TNNC1, TOMM20, TP73, TRAP1, TRIM46, TRIM65, TRIM67, TRIM8,
TSEN54, TSNAX, TTC13, TTYH1, TUBD1, TXLNA, TYSND1, UBAC2, UBAP2L, UBE2G1, UBE2I, UBE2Q1, UBE2Q2, UCHL3, ULK3, UQCC6, UQCRH, UQCRHL, URB2, USPL1, UTP11, VAMP4, WAPL, WASHC2A, WASHC2C,
WDR26, WDR74, WDR89, WNK2, WNT6, YBX1, YPEL2, YTHDF2, ZBTB37, ZFYVE27, ZIC5, ZMIZ1, ZNF326, ZNF689, ZNF771, ZXDA, ZXDB, ZYG11A, ZZZ3
